Organism: Homo sapiens
Source: ChEA3, GTEx co-expression library
Content: the 300 genes whose expression follows the factor's most closely across GTEx samples

Co-expressed genes (300):
MUC1, VSIG2, SLC9A4, CA9, CBLIF, CLDN18, XYLT2, ATP4A, PGC, KCNE2, ATP4B, CLIC6, LIPF, CYSTM1, CTSE, TRIM50, ANXA10, MUC6, PSCA, C9orf152, SLC26A9, CXCL17, SLC60A1, LINC02381, VSIG1,
RFLNA, TFF2, SLC4A2, GPRC5C, VWA2, PGA4, PGA5, NCOA7-AS1, PDILT, AKR7A3, LINC00365, B4GALNT3, MUC5AC, ADAM28, BAIAP2L1, HNF1A-AS1, CAPN9, CCKAR, ESRRG, ARSD, CCKBR, PRDM16-DT, MCIDAS, SULT1C5P, PGA3,
CAPN8, CDC42EP1, RASSF6, SULT1C2, PIK3C2G, CYP2S1, KRTCAP3, FMO5, TMEM238L, MYH13, TFF1, GATA6-AS1, FOXA2, FER1L4, LIPH, GHRL, PRR15L, GALE, SLC9A2, FOXP4, SYNPR-AS1, TMEM92, GKN2, B3GNT3, SMIM22,
GKN1, TRIM74, OSBPL7, TOX3, AGR2, ATP8B1, AKR1B10, PRKAB1, SIDT2, EPN3, TMEM161B, CA2, LINC00261, SLC25A5, FRMD1, ALDH1A1, TRIM73, TM9SF3, ERN2, CAPN2, REP15, CREB3L1, A4GNT, MUCL3, LLGL2,
GPR39, FOXA3, MAP3K21, CAPN13, GCNT4, VILL, SGSM3, FAM3B, ZNF69, RFX6, PALM3, LSR, MOGS, TMPRSS2, NQO1, FMO6P, DGKD, COL2A1, FER1L6, FOXP4-AS1, ERO1B, TMC4, SH3YL1, ELAPOR1, DUSP4,
SLC41A2, MIR429, PLA2G10, SLC9A1, LRATD2, C1orf210, GMDS, EFCAB14, CHIA, MYRF, BACE2, EPN1, SMPDL3B, RASEF, PRSS8, AKR1C3, ELOA, ADA, STARD10, GALNT3, GATA5, ST6GALNAC1, ACER2, TMEM51, TMEM171,
PARD6B, ARHGEF28, SLC9A3, TMBIM1, SLC44A3, ANKRD22, CRACR2B, SHROOM3, AP1M2, PTPRK, SLC44A4, KCNQ1, TMED6, MST1R, SSTR1, POU5F1, MLPH, NOSTRIN, TOM1L1, EDEM3, S100P, SMIM11, CHP1, CDC50B, PCAT18,
FUT1, STX19, FAM107B, LINC01342, C21orf140, FAM174B, FOXQ1, FGD4, NMD3, SLC5A5, ZNF888, IHH, ERLN, PTGDR2, FAM177B, GATA6, FOXA1, CD2AP, ARHGEF16, TJP3, SH2D4A, GPER1, KRT18, GPX2, CORO1B,
HIP1R, NLRP9, MYO5C, GIPR, IGFBP2, SRC, DSG2, ZBTB42, GALNT12, CLPTM1L, STX12, LPCAT3, LRRC31, SACK1E, ARL14, DAP, PPP2R5A, AAMP, C11orf52, PIM3, SERP1, GPR155, CCDC186, COBLL1, GALNT7,
LINC01594, OCLN, CACFD1, MIR200B, FAR1, CTNND1, AMACR, RBM47, PHETA1, ADCY6, CHRNA7, GLOD4, SLC35D2, MARVELD2, GALNT4, CYP4X1, CASP7, GFUS, CMTM8, TMEM59, TMC5, SRPRA, RASSF7, ZFPM1, AKR7L,
HOMER2, SLC35A3, ELF3, B3GNT7, RRBP1, LINC00332, EDARADD, SCUBE2, VPS37C, TM9SF2, GCNT2, PRSS16, RAP1GAP2, GPT2, CMTM4, SEL1L3, BCAT2, ARRDC1, MICALL1, CLDN23, ARHGAP18, QSOX1, PTTG1IP, SLC26A6, ANXA4,
ETNK1, YIPF3, CD46, SEMA3B-AS1, MIR3131, NECTIN2, MIR200A, NHSL3, ESRRB, POU2AF2, PLEKHJ1, AKR1A1, NEDD4L, KRT8, DNM2, SLC39A7, EIF2AK3, C1orf116, NR2F6, RAB17, PXMP2, GFPT1, MNX1-AS2, GBGT1, MTMR12

Transcription factor: MECOM (MDS1 and EVI1 complex locus)
